# protein processing

Organism: Dictyostelium discoideum
Source: Gene Ontology annotations
Aspect: biological process
Evidence codes: IBA biological aspect of ancestor; IDA direct assay; IEA electronic annotation; IMP mutant phenotype

Any protein maturation process achieved by the cleavage of a peptide bond or bonds within a protein. Protein maturation is the process leading to the attainment of the full functional capacity of a protein.

Genes annotated directly (7):
- acbA (acyl-CoA binding protein): involved in, IDA PMID:15897458
- aph1 (gamma-secretase subunit Aph-1): involved in, IMP PMID:20699477; IEA; IBA
- DDB_G0279049 (hypothetical protein): involved in, IEA; IBA
- ncstn (gamma-secretase subunit): involved in, IMP PMID:20699477; IEA; IBA
- psenA (peptidase A22 family protein): involved in, IMP PMID:20699477; IEA; IBA
- psenB (peptidase A22 family protein): involved in, IMP PMID:20699477; IEA; IBA
- tagC (ABC transporter B family protein): involved in, IMP (has input acbA; has output 1-(3,5-dichloro-2,6-dihydroxy-4-methoxyphenyl)pentan-1-one) PMID:15897458

Genes annotated directly: involved in, IBA (5):
- DDB_G0292430 (hypothetical protein)
- atg4-2 (autophagy protein 4)
- DDB_G0283753 (hypothetical protein)
- DDB_G0288963 (peptidase M14 family protein)
- atg4-1 (autophagy protein 4)

Further genes annotated to more specific terms (15):
capB, DDB_G0270268, DDB_G0270738, DDB_G0279183, DDB_G0282337, DDB_G0284249, DDB_G0286165, DDB_G0292186, DDB_G0292570, DDB_G0293934, dymA, rcaA, rcdK, rpc2, zmpste24

Identifier: GO:0016485
Synonyms: protein maturation by peptide bond cleavage; protein maturation by peptide bond hydrolysis
Parent terms: is a proteolysis; is a protein maturation
Child terms with annotated genes: protein autoprocessing (4); protein splicing (2); mitochondrial protein processing (3); CAAX-box protein processing (4); protein processing in phagocytic vesicle (2)
